# medium-chain fatty acyl-CoA hydrolase activity

Organism: Arabidopsis thaliana
Source: Gene Ontology annotations
Aspect: molecular function
Evidence codes: IDA direct assay; ISS sequence or structural similarity

Catalysis of the reaction: a medium-chain fatty acyl-CoA + H2O = a medium-chain fatty acid + CoA + H+. A medium-chain fatty acid has an aliphatic tail containing 6 to 12 carbons.

Genes annotated directly (2):
- AT4G00520 (Acyl-CoA thioesterase family protein): enables, ISS
- AT1G01710 (acyl-CoA thioesterase II): enables, IDA PMID:14660652

Identifier: GO:0052815
Parent terms: is a fatty acyl-CoA hydrolase activity
